# positive regulation of skeletal muscle fiber development (GO:0048743)

Organism: Homo sapiens
Source: miEAA, GO Annotations indirect mature

microRNAs (129):
hsa-miR-134-5p hsa-miR-3155a hsa-miR-411-5p hsa-miR-3942-3p hsa-miR-4505 hsa-miR-128-2-5p hsa-miR-6799-5p hsa-miR-1236-5p hsa-miR-6890-5p hsa-miR-548aa hsa-miR-4510 hsa-miR-3689d hsa-miR-149-3p hsa-miR-6867-5p hsa-miR-6746-5p hsa-miR-3180-5p hsa-miR-4457 hsa-miR-4257 hsa-miR-6848-3p hsa-miR-197-3p hsa-miR-4476 hsa-miR-1303 hsa-miR-125a-5p hsa-miR-4688 hsa-miR-6847-5p
hsa-miR-6801-5p hsa-miR-4435 hsa-miR-4439 hsa-miR-8052 hsa-miR-148b-3p hsa-miR-6785-5p hsa-miR-3976 hsa-miR-4701-5p hsa-miR-548ap-3p hsa-miR-6761-5p hsa-miR-922 hsa-miR-3154 hsa-miR-4731-5p hsa-miR-3155b hsa-miR-6843-3p hsa-miR-762 hsa-miR-4802-5p hsa-miR-6845-5p hsa-miR-3118 hsa-miR-6876-5p hsa-miR-26b-5p hsa-miR-6781-5p hsa-miR-3199 hsa-miR-4756-5p hsa-miR-3612
hsa-miR-6857-3p hsa-miR-1227-5p hsa-miR-6873-5p hsa-miR-3164 hsa-miR-8082 hsa-miR-4443 hsa-miR-9-5p hsa-miR-6820-3p hsa-miR-6130 hsa-miR-4662a-5p hsa-miR-483-5p hsa-miR-30e-3p hsa-miR-6133 hsa-miR-324-5p hsa-miR-30a-3p hsa-miR-4534 hsa-miR-6851-5p hsa-miR-6813-5p hsa-miR-92a-3p hsa-miR-16-5p hsa-miR-548s hsa-miR-588 hsa-miR-484 hsa-miR-6855-5p hsa-miR-6878-5p
hsa-miR-5680 hsa-miR-196b-3p hsa-miR-4717-5p hsa-miR-7855-5p hsa-miR-4475 hsa-miR-3184-5p hsa-miR-4716-5p hsa-miR-4516 hsa-miR-7854-3p hsa-miR-6512-3p hsa-miR-6762-5p hsa-miR-650 hsa-miR-7515 hsa-miR-6129 hsa-miR-8080 hsa-miR-5703 hsa-miR-335-5p hsa-miR-759 hsa-miR-124-3p hsa-miR-3136-5p hsa-miR-30d-3p hsa-miR-3179 hsa-miR-223-5p hsa-miR-6127 hsa-miR-3187-3p
hsa-miR-10b-5p hsa-miR-6883-5p hsa-miR-6720-5p hsa-miR-4515 hsa-miR-5587-5p hsa-miR-5586-3p hsa-miR-6085 hsa-miR-4781-3p hsa-miR-3202 hsa-miR-2467-3p hsa-miR-1321 hsa-miR-1827 hsa-miR-6849-3p hsa-miR-5787 hsa-miR-3170 hsa-miR-6770-5p hsa-miR-548t-3p hsa-miR-6855-3p hsa-miR-3196 hsa-miR-4755-3p hsa-miR-128-1-5p hsa-miR-4739 hsa-miR-633 hsa-miR-193b-5p hsa-miR-423-5p
hsa-miR-574-5p hsa-miR-4728-5p hsa-miR-4434 hsa-miR-4513
